# familial melanoma

Organism: Saccharomyces cerevisiae S288C
Source: Alliance of Genome Resources disease annotations
Evidence codes: IEA electronic annotation

Associated genes (4):
- CAK1 (cyclin-dependent protein kinase-activating kinase CAK1): implicated via orthology, IEA based on CDK4 (Hsa)
- RAD57 (putative DNA-dependent ATPase RAD57): implicated via orthology, IEA based on XRCC3 (Hsa)
- RTG3 (Rtg3p): implicated via orthology, IEA based on MITF (Hsa)
- EST2 (telomerase reverse transcriptase): implicated via orthology, IEA based on TERT (Hsa)

Identifier: DOID:6846
Synonyms: CMM; DNS; hereditary cutaneous melanoma; hereditary dysplastic nevus syndrome; MLM
Parent terms: is a melanoma; is a skin melanoma
